Organism: Macaca mulatta
Source: Gene Ontology annotations
Aspect: biological process
Evidence codes: IEA electronic annotation

Genes annotated directly: involved in, IEA (4):
RFX3 AXL RXRA IL21

Further genes annotated to more specific terms (68):
- SCARF1 (scavenger receptor class F member 1)
- DEFB1 (defensin beta 1)
- NEMP1 (nuclear envelope integral membrane protein 1)
- RND1 (Rho family GTPase 1)
- G6PD (glucose-6-phosphate dehydrogenase)
- NPR2 (natriuretic peptide receptor 2)
- TDRD7 (tudor domain containing 7)
- ZAR1L (zygote arrest 1 like)
- YTHDF2 (YTH N6-methyladenosine RNA binding protein F2)
- ZAR1 (zygote arrest 1)
- ACTL6B (actin like 6B)
- ADGRB3 (adhesion G protein-coupled receptor B3)
- NRCAM
- ROPN1B (rhophilin associated tail protein 1B)
- P2RX5 (purinergic receptor P2X 5)
- SLFN14 (schlafen family member 14)
- BAP1 (BRCA1 associated deubiquitinase 1)
- PRKACA (protein kinase cAMP-activated catalytic subunit alpha)
- IQCF1 (IQ motif containing F1)
- ZBTB7A (zinc finger and BTB domain containing 7A)
- PABPC1L (poly(A) binding protein cytoplasmic 1 like)
- ANKS1A (ankyrin repeat and sterile alpha motif domain containing 1A)
- ELSPBP1 (epididymal sperm binding protein 1)
- EDNRA (endothelin receptor type A)
- ABHD2 (abhydrolase domain containing 2, acylglycerol lipase)
- TDRKH (tudor and KH domain containing)
- WASHC5 (WASH complex subunit 5)
- ROPN1L (rhophilin associated tail protein 1 like)
- B4GALT6 (beta-1,4-galactosyltransferase 6)
- RAB24 (RAB24, member RAS oncogene family)
- TMEM79 (transmembrane protein 79)
- LSM14B (LSM family member 14B)
- KCNIP2 (potassium voltage-gated channel interacting protein 2)
- SIX3 (SIX homeobox 3)
- PABPC4L (poly(A) binding protein cytoplasmic 4 like)
- EDN1 (endothelin 1)
- TDRD6 (tudor domain containing 6)
- CATSPERZ (catsper channel auxiliary subunit zeta)
- A0A5F8AV76
- CATSPER4 (cation channel sperm associated 4)
- A0A5F8AN13
- LGI4 (leucine rich repeat LGI family member 4)
- MOS (MOS proto-oncogene, serine/threonine kinase)
- CATSPERE (catsper channel auxiliary subunit epsilon)
- C3 (complement C3)
- B4GALT5 (beta-1,4-galactosyltransferase 5)
- SLC26A3 (solute carrier family 26 member 3)
- ZMYND12 (zinc finger MYND-type containing 12)
- TDRD1 (tudor domain containing 1)
- ROPN1 (rhophilin associated tail protein 1)
- CATSPER3 (cation channel sperm associated 3)
- EPHA8 (EPH receptor A8)
- SCLT1 (sodium channel and clathrin linker 1)
- TDRD5 (tudor domain containing 5)
- SRRM4 (serine/arginine repetitive matrix 4)
- CNTN2 (contactin 2)
- PLEK2 (pleckstrin 2)
- EFCAB9 (EF-hand calcium binding domain 9)
- CATSPERB (cation channel sperm associated auxiliary subunit beta)
- NPPC (natriuretic peptide C)
- MYOC (myocilin)
- SEMG2 (semenogelin 2)
- CCR6 (C-C motif chemokine receptor 6)
- DLG2 (discs large MAGUK scaffold protein 2)
- HEATR3 (HEAT repeat containing 3)
- PCSK4 (proprotein convertase subtilisin/kexin type 4)
- CABYR (calcium binding tyrosine phosphorylation regulated)
- CFTR (CF transmembrane conductance regulator)

GO term: cell maturation
The cellular developmental process, independent of morphogenetic (shape) change, that is required for a specific cell to attain its fully functional state.
Identifier: GO:0048469
Parent terms: is a cellular developmental process; is a anatomical structure maturation; part of cell development
Child terms with annotated genes: oocyte maturation (13); epithelial cell maturation (3); oocyte construction (5); osteoclast maturation (1); platelet maturation (1); neuron maturation (18); erythrocyte maturation (6); sperm capacitation (23)
